Relations of Homo sapiens IRF2 in curated interaction databases, through Pathway Commons

IRF2 interacts with AARS2 (IntAct/BioGRID) [PMID 30833792]; ANXA5 (IntAct/BioGRID) [PMID 30833792]; AP5Z1 (IntAct/BioGRID) [PMID 21903422]; APP (BioGRID) [PMID 21832049]; ASNS (IntAct/BioGRID) [PMID 30833792]; ATG7 (IntAct/BioGRID) [PMID 21903422]; BRD7 (BioGRID) [PMID 11025449]; CCDC124 (IntAct/BioGRID) [PMID 30833792]; CDK1 (IntAct/BioGRID) [PMID 30833792]; CEP170 (IntAct/BioGRID) [PMID 30833792]; CHMP4B (IntAct/BioGRID) [PMID 30833792]; COPS3 (IntAct/BioGRID) [PMID 30833792]; COQ8A (IntAct/BioGRID) [PMID 30833792]; CSNK2A1 (BioGRID/HPRD) [PMID 9213219]; CTSS (IntAct/BioGRID) [PMID 28514442, 33961781]; CUX1 (IntAct/BioGRID) [PMID 30833792]; DPY30 (IntAct/BioGRID) [PMID 30833792]; EMD (IntAct/BioGRID) [PMID 30833792]; ENO1 (IntAct/BioGRID) [PMID 30833792]; EP300 (BioGRID/HPRD) [PMID 11304541]; FAU (IntAct/BioGRID) [PMID 30833792]; FKBP7 (IntAct/BioGRID) [PMID 21988832]; FOXK1 (IntAct/BioGRID) [PMID 21903422, 28514442, 33961781]; FOXK2 (IntAct/BioGRID) [PMID 21903422, 25609649, 28514442, 33961781]; G3BP1 (IntAct/BioGRID) [PMID 30833792].
IRF2 interacts with GATD3 (IntAct/BioGRID) [PMID 30833792]; GTPBP10 (IntAct/BioGRID) [PMID 30833792]; H2BC21 (IntAct) [PMID 30833792]; H2BC3 (BioGRID) [PMID 30833792]; HCFC1 (IntAct/BioGRID) [PMID 21903422, 30833792]; HCFC2 (IntAct/BioGRID) [PMID 21903422, 28514442, 30833792]; HDHD5 (IntAct/BioGRID) [PMID 30833792]; HIRA (IntAct/BioGRID) [PMID 30833792]; HMGB1 (HPRD) [PMID 11748221]; HMGN1 (HPRD) [PMID 11025449]; HSP90AA1 (BioGRID) [PMID 22939624]; HSP90AB1 (IntAct) [PMID 22939624]; IARS2 (IntAct/BioGRID) [PMID 30833792]; IDH2 (IntAct/BioGRID) [PMID 30833792]; IDH3B (IntAct/BioGRID) [PMID 30833792]; IFNA10 (IntAct) [PMID 33179750]; IFNA21 (IntAct) [PMID 33179750]; IFNA7 (IntAct) [PMID 33179750]; IRF1 (BioGRID) [PMID 16982896]; IRF2BP1 (IntAct/BioGRID/HPRD) [PMID 12799427, 21903422, 28514442, 30833792, 33961781]; IRF2BP2 (IntAct/BioGRID/HPRD) [PMID 12799427, 21903422, 28514442, 30833792, 33961781]; IRF2BPL (IntAct/BioGRID) [PMID 21903422, 28514442, 30833792, 33961781]; IRF8 (BioGRID/HPRD) [PMID 7768900]; KAT2A (BioGRID) [PMID 10022868]; KAT2B (BioGRID/HPRD) [PMID 10022868, 11304541].
IRF2 interacts with KMT2A (IntAct/BioGRID) [PMID 30833792]; KRT1 (BioGRID) [PMID 30833792]; LARP4B (IntAct/BioGRID) [PMID 30833792]; LDHA (IntAct/BioGRID) [PMID 30833792]; LEMD2 (IntAct/BioGRID) [PMID 30833792]; LGALS3BP (IntAct/BioGRID) [PMID 30833792]; LIG3 (IntAct/BioGRID) [PMID 30833792]; LSM12 (IntAct/BioGRID) [PMID 30833792]; MAIP1 (IntAct/BioGRID) [PMID 30833792]; MDM2 (BioGRID) [PMID 19032150, 24583282]; MTDH (IntAct/BioGRID) [PMID 30833792]; NCL (BioGRID) [PMID 16582966]; NDUFS2 (IntAct/BioGRID) [PMID 30833792]; NFE2L2 (IntAct/BioGRID) [PMID 32911434]; NFKB1 (BioGRID/HPRD) [PMID 8550813]; NUDT19 (IntAct/BioGRID) [PMID 30833792]; PA2G4 (IntAct/BioGRID) [PMID 30833792]; PARP1 (IntAct/BioGRID) [PMID 30833792]; PFN1 (IntAct/BioGRID) [PMID 30833792]; PNKP (IntAct/BioGRID) [PMID 30833792]; PPP3CA (IntAct/BioGRID) [PMID 21903422]; PPP3CB (IntAct/BioGRID) [PMID 21903422]; PRDM1 (BioGRID) [PMID 19828629]; PRKACA (BioGRID) [PMID 9213219]; PSMC3 (IntAct/BioGRID) [PMID 30833792].
IRF2 interacts with PYCR2 (IntAct/BioGRID) [PMID 30833792]; RBBP5 (IntAct/BioGRID) [PMID 30833792]; RELA (BioGRID/HPRD) [PMID 8550813]; RFC2 (IntAct/BioGRID) [PMID 30833792]; RPA1 (IntAct/BioGRID) [PMID 30833792]; RPA3 (IntAct/BioGRID) [PMID 30833792]; RPL39 (IntAct/BioGRID) [PMID 30833792]; RPLP1 (IntAct/BioGRID) [PMID 30833792]; SKIC2 (IntAct/BioGRID) [PMID 30833792]; SKIC3 (IntAct/BioGRID) [PMID 30833792]; SPI1 (BioGRID) [PMID 17200120]; SRP9 (IntAct/BioGRID) [PMID 30833792]; SSBP1 (IntAct/BioGRID) [PMID 30833792]; STAT1 (HPRD) [PMID 15778351]; SUCLA2 (IntAct/BioGRID) [PMID 30833792]; SUPT16H (IntAct/BioGRID) [PMID 30833792]; TASOR2 (IntAct/BioGRID) [PMID 28514442, 33961781]; TFAM (IntAct/BioGRID) [PMID 30833792]; TMPO (IntAct/BioGRID) [PMID 30833792]; TNFSF10 (IntAct) [PMID 33179750]; TNFSF13B (IntAct) [PMID 33179750]; TRIM25 (IntAct/BioGRID) [PMID 30833792]; TRIM55 (IntAct/BioGRID) [PMID 31391242]; TRIM63 (BioGRID) [PMID 31391242]; TTN (IntAct/BioGRID) [PMID 30833792].
IRF2 interacts with TUFM (IntAct/BioGRID) [PMID 30833792]; UBE3A (BioGRID) [PMID 30690483]; VRK3 (IntAct/BioGRID) [PMID 30833792]; VWA8 (IntAct/BioGRID) [PMID 30833792]; WLS (IntAct) [PMID 31286866]; XRCC1 (IntAct/BioGRID) [PMID 30833792]; XRCC5 (IntAct/BioGRID) [PMID 30833792]; XRCC6 (IntAct/BioGRID) [PMID 30833792]; ZRANB1 (BioGRID) [PMID 35944360].